EPHB4 (EPH receptor B4)
Homo sapiens, KEA3, The Kinase Library library

Content: substrates predicted from peptide-array kinase motifs

Predicted substrates (64):
ABRAXAS2, ANTXR1, ARAP1, ARAP2, ARAP3, ARHGAP33, ARHGAP35, ARHGDIB, BLNK, CD3E, CDH2, CDH5, CEP89, CTNND2, DCBLD1, DOK1, DOK2, ERBB3, FCRL3, FHIT, FKBP6, GCSAM, GCSAML, GIT1, GTF2E1,
HCLS1, IFITM2, IFITM3, IRS4, ITSN2, KLC3, LAT, LAX1, LCP2, LPP, LRP6, MCEMP1, MET, N4BP3, PAG1, PALMD, PARD3, PARD3B, PEAK1, PJA2, PRAG1, PSME3IP1, PSTPIP2, PTPRA, PTPRB,
RABGAP1L, RABL6, RBM14, SCARF1, SH2D1B, SH2D2A, SIPA1L1, SKAP1, SLC39A3, SRCIN1, STK4, TJP2, TNS1, ZNF598
